FAM78A (Homo sapiens): relations recorded in curated interaction databases

FAM78A interacts with ADD1 (BioGRID) [PMID 26186194]; ADD3 (IntAct/BioGRID) [PMID 26186194, 28514442, 33961781]; ASNS (BioGRID) [PMID 26186194]; HTT (IntAct) [PMID 32814053]; PEX26 (IntAct) [PMID 32814053]; VIRMA (BioGRID) [PMID 29507755].